# HCT-116

Organism: Homo sapiens
Source: Harmonizome dataset Sanger Dependency Map Cancer Cell Line Proteomics
Set type: cell line
Association: gene-cell line associations by differential expression of genes across cell lines
Measurement: protein expression by mass spectrometry

cell line derived from Colorectal Carcinoma Tumour (Cell Model Passports, SIDM00783)

Higher abundance (99):
- ABHD10 (abhydrolase domain containing 10, depalmitoylase)
- AKAP12 (A-kinase anchoring protein 12)
- ARHGAP18 (Rho GTPase activating protein 18)
- ASNS (asparagine synthetase (glutamine-hydrolyzing))
- BARHL1 (BarH like homeobox 1)
- BCCIP (BRCA2 and CDKN1A interacting protein)
- CAMK2D (calcium/calmodulin dependent protein kinase II delta)
- CCDC73 (coiled-coil domain containing 73)
- CCT2 (chaperonin containing TCP1 subunit 2)
- CCT3 (chaperonin containing TCP1 subunit 3)
- CCT4 (chaperonin containing TCP1 subunit 4)
- CCT5 (chaperonin containing TCP1 subunit 5)
- CCT6A (chaperonin containing TCP1 subunit 6A)
- CCT6B (chaperonin containing TCP1 subunit 6B)
- CCT7 (chaperonin containing TCP1 subunit 7)
- CHMP1A (charged multivesicular body protein 1A)
- CPOX (coproporphyrinogen oxidase)
- CWF19L1 (CWF19 like cell cycle control factor 1)
- DDX42 (DEAD-box helicase 42)
- DNAJB1 (DnaJ heat shock protein family (Hsp40) member B1)
- EZR (ezrin)
- FAT1 (FAT atypical cadherin 1)
- FBXO2 (F-box protein 2)
- GOT1 (glutamic-oxaloacetic transaminase 1)
- GTF2F1 (general transcription factor IIF subunit 1)
- HAS1 (hyaluronan synthase 1)
- HEXIM1 (HEXIM P-TEFb complex subunit 1)
- HMGA1 (high mobility group AT-hook 1)
- HSP90AA1 (heat shock protein 90 alpha family class A member 1)
- HSP90AB1 (heat shock protein 90 alpha family class B member 1)
- HSP90AB2P (heat shock protein 90 alpha family class B member 2, pseudogene)
- HSP90AB4P (heat shock protein 90 alpha family class B member 4, pseudogene)
- IL18 (interleukin 18)
- IMPDH2 (inosine monophosphate dehydrogenase 2)
- KITLG (KIT ligand)
- L1TD1 (LINE1 type transposase domain containing 1)
- LOC101928572 (uncharacterized LOC101928572)
- LSM6 (LSM6 homolog, U6 small nuclear RNA and mRNA degradation associated)
- MAGEB2 (MAGE family member B2)
- METAP1 (methionyl aminopeptidase 1)
- MTAP (methylthioadenosine phosphorylase)
- NCOR1 (nuclear receptor corepressor 1)
- NHLRC2 (NHL repeat containing 2)
- NOSIP (nitric oxide synthase interacting protein)
- NPM3 (nucleophosmin/nucleoplasmin 3)
- PAPSS1 (3'-phosphoadenosine 5'-phosphosulfate synthase 1)
- PCBD1 (pterin-4 alpha-carbinolamine dehydratase 1)
- PDP1 (pyruvate dehydrogenase phosphatase catalytic subunit 1)
- PHF5A (PHD finger protein 5A)
- PLCB3 (phospholipase C beta 3)
- PLIN3 (perilipin 3)
- POLR1C (RNA polymerase I and III subunit C)
- PPAT (phosphoribosyl pyrophosphate amidotransferase)
- PPID (peptidylprolyl isomerase D)
- PPIH (peptidylprolyl isomerase H)
- PTPN11 (protein tyrosine phosphatase non-receptor type 11)
- RAD23B (RAD23 nucleotide excision repair protein B)
- RFC4 (replication factor C subunit 4)
- RGS10 (regulator of G protein signaling 10)
- RPL10 (ribosomal protein L10)
- RPL11 (ribosomal protein L11)
- RPL13 (ribosomal protein L13)
- RPL14 (ribosomal protein L14)
- RPL17 (ribosomal protein L17)
- RPL19 (ribosomal protein L19)
- RPL21 (ribosomal protein L21)
- RPL22L1 (ribosomal protein L22 like 1)
- RPL23 (ribosomal protein L23)
- RPL23A (ribosomal protein L23a)
- RPL24 (ribosomal protein L24)
- RPL27A (ribosomal protein L27a)
- RPL29 (ribosomal protein L29)
- RPL31 (ribosomal protein L31)
- RPL32 (ribosomal protein L32)
- RPL34 (ribosomal protein L34)
- RPL35 (ribosomal protein L35)
- RPL36 (ribosomal protein L36)
- RPL36AL (ribosomal protein L36a like)
- RPL8 (ribosomal protein L8)
- RPLP0 (ribosomal protein lateral stalk subunit P0)
- RPP25L (ribonuclease P/MRP subunit p25 like)
- SEC23IP (SEC23 interacting protein)
- SHTN1 (shootin 1)
- SSU72 (SSU72 homolog, RNA polymerase II CTD phosphatase)
- STK39 (serine/threonine kinase 39)
- TCF25 (TCF25 ribosome quality control complex subunit)
- TERF2 (telomeric repeat binding factor 2)
- TES (testin LIM domain protein)
- THOP1 (thimet oligopeptidase 1)
- TRBV7-6 (T cell receptor beta variable 7-6)
- TRIAP1 (TP53 regulated inhibitor of apoptosis 1)
- TRIM25 (tripartite motif containing 25)
- TRIP10 (thyroid hormone receptor interactor 10)
- TRMT1 (tRNA methyltransferase 1)
- TSC22D1 (TSC22 domain family member 1)
- UNC45A (unc-45 myosin chaperone A)
- WAC (WW domain containing adaptor with coiled-coil)
- WRNIP1 (WRN helicase interacting protein 1)
- ZFAND1 (zinc finger AN1-type containing 1)

Lower abundance (98):
ACAA2, ADGB, ANKRD28, ARHGAP8, ARPC1A, ASB7, BCKDHA, BOLA3, BTN2A1, C12orf43, C18orf63, C1orf198, CARS2, CDC50A, CENPP, CLCC1, COA3, COBL, COMMD6, CS, CTTNBP2NL, CYBA, DECR2, DES, ECT2,
EMC1, EPN2, FDFT1, FSD1, GALK2, GALNS, GATM, GRB10, GTF3C2, HACL1, HLA-E, HMG20A, HMGN5, HNF1A, HSPB8, ICAM1, IGF1R, IRS2, IVNS1ABP, KIF23, LAMTOR3, LOC105374608, LRRC37A5P, MAP1A, MCDR3,
MCM3AP, MED26, MED28, MGAT1, MTMR6, MX1, NAPA, NCOA7, NEK7, NUDT14, OCRL, OPA3, PEX1, PPFIA3, QKI, QRSL1, RABGAP1, RABGEF1, RPL26L1, RRP8, RTN3, SAFB2, SASH3, SIGMAR1, SLC67A1,
SLN, SNTB1, SNX24, SNX8, SPRYD4, SSBP3, STXBP3, TBC1D13, TFPI, THBS1, TIMM9, TMEM160, TOP2B, TOR4A, TPRN, TRMT61A, TRPT1, TXNDC15, UCHL1, UPP1, UTP4, WAPL, ZWILCH

Link: https://cellmodelpassports.sanger.ac.uk/passports/SIDM00783
